Organism: Homo sapiens
Source: DSigDB
Evidence: PubChem bioassay activity

Targets (2):
- ALOX15 (arachidonate 15-lipoxygenase): Potency 7.9433 uM
- ESR1 (estrogen receptor 1): Potency 2.2183 uM; Ratio Potency (uM) 4.9662 uM; Potency 31.0746 uM

Compound: GERANIOL
